histone binding
Candida dubliniensis CD36, Gene Ontology annotations

Binding to a histone, any of a group of water-soluble proteins found in association with the DNA of eukaryotic or archaeal chromosomes. They are involved in the condensation and coiling of chromosomes during cell division and have also been implicated in gene regulation and DNA replication. They may be chemically modified (methylated, acetlyated and others) to regulate gene transcription.

Identifier: GO:0042393
Parent terms: is a protein binding
Aspect: molecular function
Evidence codes: IEA electronic annotation

Genes annotated directly: enables, IEA (5):
CD36_81660 BDF1 HAT1 CD36_82450 SNF2
